Benign Neoplasm Of Liver
Homo sapiens, Harmonizome dataset DisGeNET Gene-Disease Associations

Link: https://www.disgenet.org/browser/0/1/0/C0496870
Set type: disease
Association: gene-disease associations curated from genetic association studies
Measurement: genetic association by data aggregation from genome-wide association and other genetic association studies

Genes (13):
ICAM1, IGF2, MKI67, ABCB1, CYP3A4, TBC1D9, CTNNB1, AFP, PCNA, STAT3, HNF1A, GRK2, MIB1
